# tRNA-dihydrouridine47 synthase activity

Organism: Mus musculus
Source: Gene Ontology annotations
Aspect: molecular function
Evidence codes: IEA electronic annotation; ISO sequence orthology; ISS sequence or structural similarity

Catalysis of the reaction: a 5,6-dihydrouracil47 in tRNA + NAD(P) = H+ + a uracil47 in tRNA + NAD(P)H.

Genes annotated directly (1):
- Dus3l (dihydrouridine synthase 3 like): enables, IEA; ISS; ISO

Identifier: GO:0102265
Parent terms: is a tRNA dihydrouridine synthase activity
